Organism: Caenorhabditis elegans
Source: WormEnrichr library GO Biological Process AutoRIF Predicted zscore
Set type: genes predicted for the term from their co-expression with genes already linked to it

Genes (200):
F54C8.6, plx-2, unc-18, che-12, unc-26, bug-1, rgs-6, rpi-2, inx-1, F32B5.7, dgk-3, hlb-1, magi-1, M03C11.1, din-1, fmi-1, pqn-41, K05F1.6, Y54G2A.26, jnk-1, F57A8.1, egl-30, C35E7.4, sax-3, dpy-21,
C14A11.2, ncx-3, ldb-1, unc-51, rig-1, tag-278, W03G11.4, dsh-1, Y73F8A.5, frm-3, grdn-1, ptp-3, gogo-1, zoo-1, F10E7.9, mab-20, T13H5.1, Y97E10AR.1, syd-2, B0198.3, ceh-6, F26F12.3, Y67D8C.9, apa-2, F47G4.4,
jip-1, ZK287.1, atgp-1, M02E1.1, hda-4, vab-3, syd-9, sipa-1, unc-70, dys-1, aex-3, unc-14, afd-1, C29H12.6, lin-59, mig-39, jac-1, gbb-1, unc-1, C02B10.3, ccb-1, mig-10, T28D6.4, unc-7, shn-1,
hlh-30, plc-1, unc-79, gpa-7, twk-2, cdka-1, jph-1, daf-5, gfrl-1, let-526, fmil-1, gpb-1, W06H8.6, set-19, ddr-2, DH11.5, cbp-1, ckr-2, ncam-1, nlr-1, unc-53, unc-44, unc-103, Y39G10AR.11, fln-2,
alg-1, unc-2, rbf-1, F25F8.1, unc-73, nsy-1, lad-2, unc-10, unc-16, F33G12.6, cfi-1, cpna-5, mpz-1, dgk-1, ctbp-1, klc-2, Y64G10A.7, nhl-3, agr-1, pac-1, olrn-1, unc-13, syd-1, acy-1, sma-9,
H10E21.5, cls-3, madd-2, mapk-15, syg-2, lin-17, cmk-1, ckk-1, lin-14, hif-1, sup-37, zfp-1, tol-1, F54E4.3, unc-33, miz-1, lrch-1, dyn-1, F52G3.1, pitp-1, rpm-1, ZK265.7, mig-38, nrx-1, mfsd-6,
dlg-1, jmjd-3.1, nhr-1, qui-1, cdh-9, sad-1, unc-41, ttx-1, lron-11, F28E10.1, myrf-2, rig-3, grk-1, zag-1, daf-3, tpa-1, max-1, unc-80, arrd-4, dep-1, ten-1, rgs-1, spc-1, toca-1, slo-1,
bam-2, K09F5.6, R04E5.8, toe-4, lgc-39, egl-2, chd-7, syg-1, ddr-1, lit-1, clip-1, hmr-1, cest-19, egl-19, exc-7, Y43F8C.3, ptp-1, wdfy-3, unc-9, zfh-2, cdh-1, daf-19, scd-1, che-3, dip-2

Gene set: regulation of developmental growth (GO:0048638)
